spermatogenic failure 88
Homo sapiens, Rat Genome Database disease ontology annotations

A spermatogenic failure characterized by nonobstructive azoospermia due to prepachytene meiotic arrest of sperm that has material basis in homozygous or compound heterozygous mutation in the KASH5 gene on chromosome 19q13.33.

Identifier: DOID:0070587
Synonyms: SPGF88
Parent terms: is a autosomal recessive disease; is a spermatogenic failure
Evidence codes: IAGP association of genotype and phenotype

Genes annotated directly (3):
- RAD51AP2 (RAD51 associated protein 2): IAGP from ClinVar PMID:25741868
- KASH5 (KASH domain containing 5): IAGP from ClinVar; IAGP from OMIM; IAGP from ClinVar PMID:25741868
- TOP6BL (TOP6B like initiator of meiotic double strand breaks): IAGP from ClinVar
